Cell type: Mesenchymal stem cell, Peripheral blood
Species: Mus musculus
Database: CellMarker 2.0
Cell Ontology: CL:0000134
Papers: Status of stem cells in diabetic nephropathy: predictive and preventive potentials. The EPMA journal 2016 (PMID 27729946)
Tissue: Peripheral blood
Condition: normal

Marker genes (3):
- Eng (endoglin): reported as CD105; experiment (PMID 27729946)
- Ly6a (lymphocyte antigen 6 family member A): reported as Sca-1; experiment (PMID 27729946)
- Pecam1 (platelet/endothelial cell adhesion molecule 1): experiment (PMID 27729946)
